Organism: Aspergillus nidulans FGSC A4
Source: Gene Ontology annotations
Aspect: molecular function
Evidence codes: IBA biological aspect of ancestor; IEA electronic annotation

Genes annotated directly (1):
- ptcF (type 2C protein phosphatase PTC5): enables, IBA; IEA

GO term: [pyruvate dehydrogenase (acetyl-transferring)]-phosphatase activity
Catalysis of the reaction: O-phospho-L-seryl-[pyruvate dehydrogenase E1 alpha subunit] + H2O = L-seryl-[pyruvate dehydrogenase E1 alpha subunit] + phosphate.
Identifier: GO:0004741
Synonyms: [pyruvate dehydrogenase (lipoamide)] phosphatase activity; [pyruvate dehydrogenase (lipoamide)] phosphatase, intrinsic catalyst activity; pyruvate dehydrogenase (lipoamide) phosphatase activity
Parent terms: is a protein serine/threonine phosphatase activity
